Organism: Mus musculus
Source: Enrichr library MGI Mammalian Phenotype Level 4 2024
Set type: genes associated with a phenotype
Resource: http://www.informatics.jax.org/

Genes (17):
Mdm4, Bid, Ptch1, Brca2, Nos2, Trp53bp1, Erc1, Rassf1, Mdm2, Mdc1, Scai, Prkdc, Prap1, Jam2, Parp1, Trp53, Kitl

Set: Increased Mortality Induced By Ionizing Radiation MP:0003992
